# SUZ12 (part 1 of 2)

Organism: Homo sapiens
Source: Harmonizome dataset ChEA Transcription Factor Targets
Set type: transcription factor
Association: target gene-transcription factor associations from low-throughput or high-throughput transcription factor functional studies
Measurement: association by data aggregation

SUZ12 polycomb repressive complex 2 subunit. This zinc finger gene has been identified at the breakpoints of a recurrent chromosomal translocation reported in endometrial stromal sarcoma. Recombination of these breakpoints results in the fusion of this gene and JAZF1. The protein encoded by this gene contains a zinc finger domain in the C terminus of the coding region. [provided by RefSeq, Jul 2009] (NCBI Entrez Gene Database, 23512)

Genes (4439):
AAAS, AADAT, AARD, AATF, ABAT, ABCA1, ABCA2, ABCA3, ABCA4, ABCA5, ABCB1, ABCB4, ABCB9, ABCC3, ABCC8, ABCG4, ABHD15, ABHD3, ABHD5, ABHD6, ABHD8, ABLIM1, ABLIM3, ABTB2, ABTB3,
ACADL, ACAN, ACE, ACER2, ACHE, ACOT1, ACOT12, ACOT6, ACP7, ACSL6, ACSS1, ACTA1, ACTL6B, ACTRT3, ACVR1C, ACVRL1, ADA, ADAD1, ADAM10, ADAM11, ADAM12, ADAM15, ADAM23, ADAM33, ADAMTS1,
ADAMTS15, ADAMTS16, ADAMTS17, ADAMTS18, ADAMTS19, ADAMTS2, ADAMTS20, ADAMTS3, ADAMTS5, ADAMTS7, ADAMTS8, ADAMTSL5, ADAP2, ADARB1, ADARB2, ADCY1, ADCY2, ADCY3, ADCY5, ADCY6, ADCY7, ADCY8, ADCY9, ADCYAP1, ADCYAP1R1,
ADD2, ADD3, ADGRA1, ADGRA2, ADGRA3, ADGRB1, ADGRB2, ADGRB3, ADGRG2, ADGRG6, ADGRL3, ADGRL4, ADGRV1, ADHFE1, ADM, ADORA1, ADORA2A, ADORA2B, ADORA3, ADPRS, ADRA1A, ADRA1B, ADRA1D, ADRA2A, ADRA2B,
ADRA2C, ADRB1, ADRB2, ADRB3, ADSS1, AEBP1, AFAP1, AFAP1L1, AFAP1L2, AFDN, AFF2, AFF3, AGAP2, AGBL2, AGO3, AGO4, AGPAT3, AGTPBP1, AHCYL2, AHNAK, AHR, AHRR, AIF1L, AIG1, AIRN,
AJAP1, AJM1, AK5, AKAIN1, AKAP11, AKAP5, AKR1B1, AKT1, ALCAM, ALDH1A2, ALDH1A3, ALDH1L2, ALDH5A1, ALG11, ALK, ALKAL2, ALOX12, ALOX12B, ALOX15, ALOX15B, ALOX5, ALOXE3, ALPG, ALPI, ALX1,
ALX3, ALX4, AMDHD1, AMER2, AMER3, AMFR, AMIGO1, AMIGO2, AMN, AMPH, ANGPT1, ANK1, ANKH, ANKRA2, ANKRD12, ANKRD13B, ANKRD27, ANKRD33B, ANKRD34A, ANKRD34B, ANKRD44, ANKRD53, ANKRD63, ANKRD9, ANKS1B,
ANKS6, ANO1, ANO10, ANO5, ANO8, ANTKMT, ANTXR1, ANTXR2, AP1B1, AP1M2, AP2B1, AP3B2, AP3M2, AP3S1, AP5B1, APBA1, APBA2, APBB1IP, APBB2, APC2, APLN, APOA5, APOLD1, APOM, APOO,
APP, AQP11, AQP2, AQP3, AQP5, AR, ARAP1, AREG, ARFGEF1, ARFGEF3, ARG2, ARHGAP10, ARHGAP19, ARHGAP20, ARHGAP24, ARHGAP26, ARHGAP27, ARHGAP29, ARHGAP31, ARHGAP33, ARHGAP45, ARHGAP6, ARHGAP8, ARHGAP9, ARHGDIG,
ARHGEF10L, ARHGEF15, ARHGEF16, ARHGEF17, ARHGEF19, ARHGEF26, ARHGEF28, ARHGEF37, ARHGEF5, ARHGEF7, ARID3A, ARID3C, ARID5A, ARL4C, ARL8A, ARL9, ARNT2, ARPP21, ARRB1, ARSB, ARSI, ARSJ, ARTN, ARX, ASAP1,
ASAP2, ASB13, ASB16, ASB3, ASCL1, ASCL2, ASCL3, ASCL4, ASIC1, ASIC2, ASIC4, ASPDH, ASPHD1, ASPHD2, ASPNAT, ASTL, ASTN1, ASTN2, ATF3, ATG16L2, ATG4C, ATG9B, ATOH1, ATOH7, ATOH8,
ATP10A, ATP11A, ATP12A, ATP1A3, ATP1B2, ATP2A3, ATP2B2, ATP2B3, ATP2C2, ATP4A, ATP6V1C2, ATP7B, ATP8A1, ATP8B1, ATXN1, ATXN7L1, AUTS2, AVP, AVPR1A, AXIN2, B2M, B3GALNT1, B3GALT5, B3GAT1, B3GAT2,
B3GLCT, B3GNT1, B3GNT3, B3GNT4, B3GNT6, B3GNT9, B4GALNT1, B4GALNT2, B4GALT4, BACE2, BACH2, BAG2, BAG5, BAG6, BAHCC1, BAHD1, BAIAP2, BAIAP2L1, BAIAP3, BARHL1, BARHL2, BARX1, BARX2, BATF3, BAZ1A,
BBS7, BBX, BCAN, BCAR3, BCL11A, BCL11B, BCL2, BCL2L11, BCL6, BCL6B, BCOR, BCORL1, BCR, BDH1, BDKRB2, BDNF, BDP1, BEAN1, BEGAIN, BEND4, BEND5, BEND6, BEND7, BEST2, BFSP1,
BGLAP, BHLHA9, BHLHE22, BHLHE23, BHLHE40, BHLHE41, BHMT2, BICC1, BICDL1, BIK, BIN1, BLVRB, BMAL1, BMI1, BMP1, BMP2, BMP2K, BMP3, BMP4, BMP6, BMP7, BMP8A, BMP8B, BMPER, BMS1,
BNC1, BNC2, BOC, BOK, BOLL, BRAF, BRAT1, BRD1, BRF1, BRINP1, BRINP2, BRINP3, BRME1, BRMS1, BRPF1, BRPF3, BRSK2, BSN, BSPRY, BSX, BTBD17, BTBD9, BTG3, BTN1A1, BUB3,
C11orf16, C11orf87, C11orf96, C11orf97, C12orf56, C14orf39, C15orf61, C18ORF21, C19orf25, C1orf115, C1orf21, C1orf94, C1QL1, C1QL2, C1QL3, C1QL4, C1QTNF4, C2CD2, C2CD2L, C2CD4A, C2CD4B, C2CD4C, C2CD4D, C2orf72, C2orf81,
C3orf70, C5orf47, C6orf141, C8orf34, C9orf50, C9orf72, CA11, CA12, CA2, CA4, CA5B, CA7, CA8, CABLES1, CABP7, CACHD1, CACNA1A, CACNA1B, CACNA1C, CACNA1D, CACNA1E, CACNA1G, CACNA1H, CACNA1I, CACNA1S,
CACNA2D1, CACNA2D2, CACNA2D3, CACNB2, CACNB3, CACNB4, CACNG2, CACNG3, CACNG4, CADM1, CADM2, CADM3, CADM4, CADPS, CADPS2, CALB1, CALB2, CALCA, CALCR, CALHM1, CALHM6, CALM1, CALN1, CALY, CAMK1D,
CAMK2B, CAMK2D, CAMK2N1, CAMK2N2, CAMK4, CAMKK1, CAMKK2, CAP2, CAPN2, CARD10, CARD19, CARTPT, CASKIN1, CASP12, CASP7, CASP8, CASR, CASZ1, CATSPERZ, CAV1, CAV2, CAVIN1, CAVIN3, CBLN1, CBLN2,
CBLN4, CBR3, CBS, CBX1, CBX2, CBX4, CBX8, CC2D1A, CCAR1, CCBE1, CCDC102A, CCDC106, CCDC122, CCDC136, CCDC142, CCDC166, CCDC177, CCDC183, CCDC184, CCDC185, CCDC198, CCDC3, CCDC38, CCDC40, CCDC69,
CCDC71L, CCDC85A, CCDC85B, CCDC85C, CCDC88A, CCDC92, CCDC93, CCDC9B, CCER1, CCIN, CCK, CCKBR, CCN1, CCN3, CCNA1, CCND1, CCND2, CCNJ, CCNJL, CCNO, CCR10, CCR9, CCRL2, CCSER1, CD109,
CD14, CD151, CD200, CD24, CD244, CD248, CD302, CD34, CD44, CD63, CD70, CD72, CD82, CD83, CDC14B, CDC42EP1, CDC42EP3, CDC50B, CDC6, CDCP1, CDH11, CDH13, CDH18, CDH2, CDH20,
CDH22, CDH3, CDH4, CDH6, CDH7, CDH8, CDHR5, CDK10, CDK14, CDK2AP2, CDK3, CDK5R1, CDK5R2, CDK6, CDK8, CDKL1, CDKN1A, CDKN1C, CDKN2A, CDKN2B, CDKN2C, CDO1, CDPF1, CDS1, CDX1,
CDX2, CDX4, CEBPA, CEBPB, CEBPD, CELF4, CELF6, CELSR1, CELSR2, CELSR3, CEMIP, CENPV, CEP126, CERK, CFAP184, CFAP206, CFAP263, CFAP276, CFC1, CFTR, CGAS, CGNL1, CGRRF1, CH25H, CHADL,
CHAT, CHCHD2, CHD3, CHD5, CHD7, CHDH, CHGA, CHGB, CHL1, CHN2, CHPF, CHPT1, CHRD, CHRDL1, CHRDL2, CHRM1, CHRM3, CHRM4, CHRNA10, CHRNA3, CHRNA4, CHRNA5, CHRNA7, CHRNB2, CHRND,
CHST1, CHST11, CHST15, CHST2, CHST3, CHST5, CHST7, CHST8, CHST9, CHSY1, CHSY3, CIART, CIB2, CIBAR1, CIDEA, CIDEB, CILK1, CILP2, CIMAP1B, CIMIP2C, CITED1, CITED4, CIZ1, CKAP4, CLASP2,
CLBA1, CLCF1, CLCN4, CLDN1, CLDN10, CLDN11, CLDN23, CLDN3, CLDN5, CLDN6, CLDN7, CLDN9, CLEC11A, CLEC14A, CLEC2L, CLGN, CLIC5, CLIC6, CLIP1, CLIP4, CLMB, CLMP, CLSTN1, CLSTN2, CLU,
CLVS2, CMPK2, CMTM3, CMTM8, CMYA5, CNFN, CNGA1, CNGB3, CNIH2, CNIH3, CNKSR1, CNKSR2, CNMD, CNN1, CNN2, CNN3, CNNM1, CNNM2, CNNM4, CNPPD1, CNR1, CNTFR, CNTLN, CNTN1, CNTN2,
CNTN4, CNTN5, CNTNAP1, CNTNAP2, CNTROB, COA8, COASY, COBLL1, COCH, COL12A1, COL13A1, COL14A1, COL15A1, COL16A1, COL19A1, COL23A1, COL24A1, COL25A1, COL26A1, COL27A1, COL2A1, COL4A1, COL4A2, COL4A3, COL4A4,
COL5A1, COL6A6, COL7A1, COL8A2, COL9A2, COL9A3, COLEC12, COLGALT2, COMMD3, COMP, COPB1, COPG1, CORIN, CORO2A, CORO6, COX15, COX4I1, COX8C, COXFA4L3, CPD, CPE, CPEB1, CPEB2, CPED1, CPLX1,
CPLX2, CPLX3, CPM, CPNE2, CPNE4, CPNE5, CPNE7, CPNE8, CPNE9, CPXM2, CPZ, CRABP1, CRACDL, CRACR2B, CRB3, CREB1, CREB3L1, CREB5, CREG2, CRH, CRHBP, CRHR1, CRHR2, CRIM1, CRISP1,
CRISPLD2, CRLF1, CRMP1, CRPPA, CRTAC1, CRTC3, CRY1, CRYAB, CRYBA2, CRYBG1, CRYGN, CRYM, CSF1, CSGALNACT1, CSMD1, CSMD3, CSPG4, CSPG5, CSRNP2, CTDSP1, CTDSPL, CTF1, CTHRC1, CTIF, CTNNA2,
CTNND2, CTPS1, CTSC, CTSH, CTTNBP2, CTU1, CUEDC1, CUL7, CUL9, CUTC, CUX1, CUX2, CWH43, CX3CL1, CXCL1, CXCL12, CXCL14, CXCL16, CXCL5, CXCR4, CXXC4, CYBA, CYBRD1, CYGB, CYP1A1,
CYP1B1, CYP24A1, CYP26A1, CYP26B1, CYP26C1, CYP27B1, CYP2C18, CYP2R1, CYP2U1, CYP46A1, CYP4V2, CYP4X1, CYP7B1, CYS1, CYSRT1, CYTH1, DAAM2, DAB1, DAB2, DACH1, DACT1, DACT2, DAGLA, DAGLB, DAPK2,
DAZAP1, DBN1, DBNDD1, DBNDD2, DBP, DBX1, DBX2, DCAF12L1, DCAF12L2, DCC, DCDC2, DCHS1, DCLK1, DCLK2, DCLK3, DCTN3, DCUN1D2, DCXR, DDAH1, DDHD1, DDHD2, DDIT4L, DDN, DDR1, DDX25,
DDX28, DDX39A, DDX4, DEAF1, DEGS2, DENND11, DENND2D, DENND3, DENND5B, DEPDC7, DES, DEUP1, DGAT1, DGAT2, DGKG, DGKI, DGKK, DHH, DHRS3, DIO3, DIO3OS, DIP2B, DIPK1C, DIRAS2, DIS3L,
DISC1, DISP2, DISP3, DKK1, DKK2, DLEU2, DLG5, DLGAP1, DLGAP2, DLGAP3, DLGAP4, DLK1, DLK2, DLL1, DLL3, DLL4, DLX1, DLX2, DLX3, DLX4, DLX5, DLX6, DLX6-AS1, DMBX1, DMGDH,
DMRT1, DMRT2, DMRT3, DMRTA1, DMRTA2, DMRTB1, DMTN, DNAAF1, DNAAF2, DNAAF5, DNAH10, DNAH11, DNAI1, DNAI3, DNAJA4, DNAJB3P, DNAJC22, DNAJC6, DNASE2, DNER, DNM1, DNM3, DNMT3A, DNMT3B, DNTTIP1,
DOC2A, DOC2B, DOCK10, DOCK11, DOCK3, DOCK4, DOCK8, DOK1, DOK5, DOK6, DOK7, DONSON, DOP1B, DPF3, DPH1, DPM1, DPP10, DPP4, DPP6, DPY19L2, DPYSL2, DPYSL3, DPYSL4, DPYSL5, DRAM1,
DRAXIN, DRC4, DRD1, DRD2, DRD4, DRD5, DRGX, DSC2, DSC3, DSCAM, DSCAML1, DSCR8, DSP, DSTYK, DTNA, DTX1, DTX3L, DTX4, DUOX1, DUOX2, DUOXA1, DUOXA2, DUS2, DUSP10, DUSP14,
DUSP15, DUSP2, DUSP26, DUSP28, DUSP4, DUSP5, DUSP6, DUSP7, DUSP8, DUSP9, DYNC1I1, DYSF, DZIP1, DZIP1L, E2F4, E2F6, E2F8, EBF1, EBF2, EBF3, EBF4, ECE2, ECEL1, ECPAS, EDAR,
EDARADD, EDIL3, EDN1, EDN3, EDNRB, EEF1A2, EEF1D, EEF2, EEF2K, EEIG2, EEPD1, EFCAB6, EFCAB9, EFCC1, EFEMP1, EFHD1, EFHD2, EFNA2, EFNA3, EFNA5, EFNB1, EFNB2, EFR3A, EFR3B, EGFLAM,
EGFR, EGLN3, EGR1, EGR2, EGR3, EGR4, EHD2, EHD3, EID1, EIF4E3, EIF4G3, EIF5, EIF5A2, ELAC1, ELAPOR1, ELAPOR2, ELAVL2, ELAVL3, ELFN1, ELFN2, ELK3, ELMOD1, ELN, ELOVL3, ELOVL4,
ELOVL7, EMID1, EMILIN2, EMILIN3, EML1, EML5, EML6, EMP2, EMX1, EMX2, EMX2OS, EN1, EN2, ENDOD1, ENDOG, ENHO, ENO2, ENOX1, ENPP1, ENTPD2, ENTREP1, ENTREP2, EOMES, EPAS1, EPB41L1,
EPB41L3, EPB41L4B, EPC2, EPCAM, EPHA10, EPHA3, EPHA4, EPHA5, EPHA6, EPHA7, EPHA8, EPHB1, EPHB2, EPHB3, EPHX2, EPHX3, EPHX4, EPN3, EPO, EPOR, ERBB2, ERBB4, ERBIN, ERCC1, EREG,
ERFE, ERICH1, ERICH2, ERICH6, ERLEC1, ERN1, ERO1B, ERP29, ESAM, ESPN, ESR2, ESRP1, ESRP2, ESRRA, ESRRB, ESRRG, ESS2, ESX1, ESYT3, ETHE1, ETNK2, ETS1, ETV2, ETV4, EVA1A,
EVA1C, EVL, EVPL, EVX1, EVX2, EXOC3L1, EXOC3L2, EXOC3L4, EXOC8, EXTL1, EYA1, EYA4, F2R, F3, FA2H, FAAH, FADS3, FAHD1, FAM107B, FAM110C, FAM110D, FAM114A1, FAM131A, FAM131B, FAM135A,
FAM135B, FAM149A, FAM163A, FAM163B, FAM171A1, FAM171A2, FAM171B, FAM174A, FAM174B, FAM181B, FAM184A, FAM184B, FAM204A, FAM20A, FAM20C, FAM217B, FAM219A, FAM228B, FAM229A, FAM234B, FAM241A, FAM241B, FAM43A, FAM43B, FAM53B,
FAM78A, FAM78B, FAM89A, FAR2, FARP1, FASTKD5, FAT2, FAT4, FAXC, FBLL1, FBLN5, FBLN7, FBN1, FBN2, FBP1, FBXL16, FBXL3, FBXL7, FBXL8, FBXO16, FBXO2, FBXO32, FBXO39, FBXO44, FBXO46,
FBXO9, FBXW4, FCGR2A, FCRLB, FERD3L, FERMT1, FEV, FEZF1, FEZF2, FFAR2, FFAR3, FFAR4, FGD6, FGF10, FGF11, FGF12, FGF13, FGF14, FGF16, FGF18, FGF19, FGF2, FGF20, FGF21, FGF3,
FGF5, FGF8, FGF9, FGFBP3, FGFR1, FGFR2, FGFR3, FGFR4, FGFRL1, FGL2, FHDC1, FHL2, FHOD1, FHOD3, FIBCD1, FIBIN, FIBP, FIGN, FIMP1, FJX1, FKBP10, FKBP1A, FKBP1B, FKBP6, FKRP,
FLI1, FLJ22184, FLNC, FLRT2, FLT1, FLT3, FLT4, FLVCR1, FLVCR2, FMN2, FMNL1, FMNL2, FNDC3A, FNDC3B, FNDC4, FNDC5, FOS, FOSB, FOSL1, FOSL2, FOXA1, FOXA2, FOXA3, FOXB1, FOXB2,
FOXC1, FOXC2, FOXD1, FOXD2, FOXD3, FOXD4, FOXE1, FOXE3, FOXF1, FOXF2, FOXG1, FOXI2, FOXI3, FOXJ1, FOXJ2, FOXK1, FOXL1, FOXL2, FOXN4, FOXO1, FOXO3, FOXO6, FOXP2, FOXP4, FOXQ1,
FOXRED2, FRAS1, FRAT1, FRAT2, FREM2, FRMD3, FRMD4A, FRMD4B, FRMD5, FRMD6, FRMPD1, FRRS1L, FRS3, FRZB, FSD1L, FST, FSTL1, FSTL4, FURIN, FUT1, FUT4, FUT7, FXYD1, FXYD5, FXYD7,
FYRD1, FZD1, FZD10, FZD2, FZD3, FZD4, FZD6, FZD7, FZD8, FZD9, GAB1, GAB2, GABBR2, GABRA1, GABRA2, GABRA4, GABRA5, GABRB1, GABRB2, GABRB3, GABRD, GABRG3, GAD1, GAD2, GADD45G,
GAL, GALNT10, GALNT11, GALNT12, GALNT13, GALNT14, GALNT16, GALNT17, GALNT18, GALNT2, GALNT3, GALNT6, GALNT7, GALNT9, GALNTL6, GALR1, GALR2, GALR3, GAMT, GAS1, GAS2L1, GAS2L2, GAS6, GASK1A, GATA2,
GATA3, GATA4, GATA5, GATA6, GATM, GBF1, GBX1, GBX2, GCAT, GCGR, GCH1, GCHFR, GCKR, GCM2, GCNT4, GCOM1, GCSH, GDA, GDF1, GDF10, GDF5, GDF6, GDF7, GDNF, GDPD1,
GDPD5, GEM, GFAP, GFI1, GFOD1, GFPT1, GFRA1, GFRA2, GFRA3, GFRA4, GGACT, GGCT, GGN, GHR, GHSR, GIMAP1, GIMAP5, GIPC3, GIT1, GJA3, GJA9, GJB2, GJB6, GJC1, GJD2,
GJD3, GJD4, GKAP1, GLCCI1, GLDN, GLI3, GLIS1, GLIS2, GLIS3, GLP1R, GLRA1, GLRB, GLT8D2, GLTPD2, GMNC, GNA14, GNAI1, GNAL, GNAO1, GNAS, GNAS-AS1, GNAT1, GNG10, GNG11, GNG12,
GNG4, GOLGA7B, GOLGA8A, GOLIM4, GP1BB, GP5, GPAT3, GPC1, GPC3, GPC4, GPC5, GPC6, GPHN, GPM6B, GPR101, GPR12, GPR135, GPR137C, GPR139, GPR149, GPR150, GPR153, GPR155, GPR156, GPR157,
GPR158, GPR162, GPR176, GPR25, GPR26, GPR27, GPR3, GPR37, GPR45, GPR50, GPR6, GPR62, GPR83, GPR84, GPR85, GPR88, GPRC5B, GPRC5C, GPRIN1, GPRIN3, GPSM2, GRAMD1B, GRAMD2B, GRAMD4, GRB10,
GRB14, GREB1, GREB1L, GREM1, GREM2, GRHL2, GRIA2, GRIA3, GRIA4, GRID1, GRID2, GRID2IP, GRIK1, GRIK2, GRIK3, GRIK4, GRIN1, GRIN2A, GRIN2B, GRIN2C, GRIN2D, GRIN3A, GRIN3B, GRIP1, GRIP2,
GRK4, GRK5, GRM1, GRM2, GRM3, GRM4, GRM5, GRM6, GRM7, GRM8, GRP, GRWD1, GSAP, GSC, GSC2, GSDMC, GSDME, GSE1, GSG1L, GSN, GSTK1, GSTM5, GSTO1, GSX1, GSX2,
GTPBP3, GUCY1A1, GUCY1B1, GUCY2EP, GULP1, GUSB, GXYLT2, GYG1, GYPC, H1-0, H2AC1, H2AC25, H2BC1, H2BC26, H2BC27P, H2BC3, HABP4, HAGH, HAND1, HAND2, HAPLN1, HAPLN2, HAPLN4, HAS1, HAS2,
HAS2-AS1, HAS3, HBEGF, HBZ, HCAR1, HCN1, HCN2, HCN3, HCN4, HCRT, HCRTR1, HCRTR2, HDAC7, HDGFL1, HDGFL3, HECTD2, HECW1, HECW2, HEG1, HELT, HENMT1, HES1, HES2, HES3, HES5,
HES6, HES7, HEXA, HEY1, HEY2, HEYL, HFM1, HGH1, HGSNAT, HHAT, HHEX, HHIP, HHIPL1, HIC1, HID1, HIP1, HIP1R, HIPK2, HIPK3, HIVEP1, HIVEP2, HIVEP3, HJV, HLA-A, HLA-DQB1,
HLF, HLX, HMCN1, HMGA2, HMGN3, HMX1, HMX2, HMX3, HNF1B, HNRNPA2B1, HNRNPH1, HOATZ, HOMER2, HOPX, HOXA1, HOXA10, HOXA11, HOXA11-AS, HOXA13, HOXA2, HOXA3, HOXA4, HOXA5, HOXA6, HOXA7,
HOXA9, HOXB1, HOXB13, HOXB2, HOXB3, HOXB4, HOXB5, HOXB6, HOXB7, HOXB8, HOXB9, HOXC10, HOXC11, HOXC12, HOXC13, HOXC4, HOXC5, HOXC6, HOXC8, HOXC9, HOXD1, HOXD10, HOXD11, HOXD12, HOXD13,
HOXD3, HOXD4, HOXD8, HOXD9, HPCA, HPCAL1, HPCAL4, HPGD, HPSE, HPSE2, HR, HRH1, HRH2, HRH3, HRK, HS3ST1, HS3ST2, HS3ST3A1, HS3ST3B1, HS3ST5, HS3ST6, HS6ST2, HS6ST3, HSD11B2, HSD17B1,
HSD17B4, HSDL1, HSF4, HSF5, HSPA12B, HSPA1A, HSPA1B, HSPA1L, HSPA2, HSPA4L, HSPB2, HSPB3, HTR1A, HTR1B, HTR1D, HTR1F, HTR2C, HTR3B, HTR4, HTR5A, HTR5BP, HTR6, HTR7, HTRA1, HTRA3,
HTRA4, HUNK, HYI, HYLS1, ICA1, ICA1L, ICAM4, ICAM5, ICMT, ID1, ID2, ID3, ID4, IER5, IER5L, IFFO2, IFIH1, IFNA13, IFNGR2, IFNLR1, IFT172, IGDCC3, IGDCC4, IGF1, IGF1R,
IGF2, IGF2-AS, IGF2BP2, IGF2R, IGFBP3, IGFBP4, IGFBP5, IGFBP6, IGFBP7, IGFBPL1, IGSF11, IGSF21, IGSF8, IHH, IKZF1, IKZF3, IKZF4, IL10RA, IL10RB, IL11, IL12RB2, IL13, IL13RA1, IL15RA, IL17B,
IL17RA, IL17RB, IL17RC, IL18, IL1RAP, IL1RAPL2, IL20RA, IL27RA, IL36R, IL4I1, IL4R, IL6R, IL7, ILDR2, IMPDH1, INA, INAFM1, INF2, INHA, INHBA, INHBB, INKA2, INPP1, INPP4A, INPP5F,
INPP5J, INSL3, INSM1, INSM2, INSRR, INSYN1, INSYN2A, IQCB1, IQCE, IQSEC2, IQSEC3, IRAK3, IRF2, IRF4, IRF5, IRF6, IRF8, IRGQ, IRS1, IRS2, IRS4, IRX1, IRX2, IRX3, IRX4,
IRX5, IRX6, ISG15, ISL1, ISL2, ISLR2, ISM1, IST1, ISYNA1, ITGA1, ITGA11, ITGA2, ITGA3, ITGA4, ITGA7, ITGA8, ITGA9, ITGAM, ITGAV, ITGB2, ITGB3, ITGB4, ITGB8, ITPKA, ITPKB,
ITPR2, ITPRIP, ITPRIPL2, IZUMO1, JAG1, JAG2, JAK1, JAK2, JAK3, JAKMIP3, JAM2, JAM3, JAZF1, JCAD, JDP2, JHY, JMJD1C, JPH1, JPH3, JPH4, JUN, KANK1, KANK4, KANSL1L, KAZALD1,
KBTBD11, KBTBD12, KBTBD13, KBTBD2, KCNA1, KCNA2, KCNA3, KCNA4, KCNA5, KCNA6, KCNA7, KCNAB1, KCNAB2, KCNAB3, KCNB1, KCNC1, KCNC2, KCNC3, KCNC4, KCND2, KCND3, KCNE3, KCNE5, KCNF1, KCNG1,
KCNG3, KCNG4, KCNH1, KCNH2, KCNH3, KCNH4, KCNH5, KCNH6, KCNH7, KCNH8, KCNIP1, KCNIP4, KCNJ10, KCNJ11, KCNJ2, KCNJ3, KCNJ4, KCNJ5, KCNJ6, KCNJ8, KCNJ9, KCNK1, KCNK10, KCNK12, KCNK13,
KCNK15, KCNK2, KCNK3, KCNK4, KCNK6, KCNK9, KCNMA1, KCNMB4, KCNN1, KCNN2, KCNQ1, KCNQ2, KCNQ3, KCNQ4, KCNQ5, KCNS1, KCNS2, KCNS3, KCNT1, KCNV1, KCNV2, KCP, KCTD1, KCTD12, KCTD15,
KCTD16, KCTD8, KDELR1, KDELR3, KDM1B, KDM2B, KDR, KEAP1, KHDC3L, KHDRBS1, KHDRBS2, KHDRBS3, KIAA0040, KIAA0232, KIAA0513, KIAA1549, KIAA1549L, KIAA1755, KIF12, KIF19, KIF1A, KIF21A, KIF21B, KIF26A, KIF26B,
KIF27, KIF3C, KIF5C, KIF6, KIF7, KIFC3, KIRREL2, KIRREL3, KISS1, KISS1R, KITLG, KL, KLC3, KLF14, KLF2, KLF5, KLF7, KLHDC1, KLHDC2, KLHDC7B, KLHDC8A, KLHL1, KLHL14, KLHL21, KLHL23,
KLHL29, KLHL35, KLHL40, KLK10, KLRD1, KLRG2, KMT2C, KNDC1, KPNA1, KREMEN2, KRT1, KRT12, KRT18, KRT19, KRT2, KRT28, KRT4, KRT7, KRT72, KRT8, KRT83, KRTAP17-1, KSR1, KY, KYAT3,
L1CAM, L3MBTL3, L3MBTL4, LACC1, LAD1, LAG3, LAMA1, LAMA2, LAMA3, LAMA4, LAMB1, LAMC2, LAMC3, LAMP5, LAMTOR3, LANCL3, LAPTM4B, LARP1B, LARP6, LATS2, LBH, LBX1, LBX2, LCA5L, LCLAT1,
LDLRAD2, LDLRAD4, LEF1, LEFTY1, LEFTY2, LEMD1, LEMD2, LENG9, LEPR, LFNG, LGALS3, LGI2, LGI3, LGR5, LGR6, LHB, LHFPL2, LHFPL3, LHFPL4, LHFPL5, LHFPL6, LHX1, LHX2, LHX3, LHX4,
LHX5, LHX6, LHX8, LHX9, LIAT1, LIF, LIMCH1, LIMS2, LIN7A, LIN7B, LINGO2, LINGO3, LINGO4, LIPA, LIPG, LIX1L, LKAAEAR1, LMBRD1, LMO1, LMO2, LMO4, LMTK1, LMX1A, LMX1B, LOC646862,
LOC728392, LONRF3, LORICRIN, LOX, LOXHD1, LOXL1, LOXL2, LOXL3, LOXL4, LPAR1, LPAR3, LPCAT2, LPGAT1, LPIN2, LPL, LRAT, LRATD1, LRATD2, LRBA, LRFN2, LRFN3, LRFN5, LRG1, LRIG1, LRIG3,
LRMDA, LRP1B, LRP2, LRP3, LRP4, LRP8, LRRC1, LRRC10, LRRC10B, LRRC20, LRRC24, LRRC26, LRRC3, LRRC32, LRRC38, LRRC3B, LRRC4, LRRC4B, LRRC4C, LRRC7, LRRC75B, LRRC8B, LRRC8C, LRRC8D, LRRFIP1,
LRRK1, LRRK2, LRRN1, LRRN2, LRRN4, LRRTM1, LRRTM3, LRTM2, LSAMP, LSM2, LTA, LTAP1, LTB, LTB4R, LTB4R2, LTBP1, LTBP2, LTBP3, LTBR, LTC4S, LTK, LUZP2, LVRN, LY6H, LYL1,
LYN, LYPD1, LYPD3, LYPD5, LYPD6B, LYSMD2, LYST, LYZ, LYZL4, LZTS3, MAB21L1, MAB21L2, MACF1, MACIR, MACROD2, MACROH2A2, MADD, MAF, MAFA, MAFB, MAGEL2, MAGI3, MAL, MAL2, MAML3

Link: http://www.ncbi.nlm.nih.gov/gene/23512
